Organism: Homo sapiens
Source: miEAA, NPInter mature

microRNAs (50):
- hsa-miR-1-3p
- hsa-miR-106a-3p
- hsa-miR-106b-3p
- hsa-miR-1226-3p
- hsa-miR-1298-5p
- hsa-miR-132-3p
- hsa-miR-140-3p
- hsa-miR-146b-5p
- hsa-miR-181a-3p
- hsa-miR-181b-3p
- hsa-miR-181b-5p
- hsa-miR-181c-3p
- hsa-miR-181d-5p
- hsa-miR-194-5p
- hsa-miR-206
- hsa-miR-20b-3p
- hsa-miR-212-5p
- hsa-miR-216a-3p
- hsa-miR-219a-5p
- hsa-miR-30a-3p
- hsa-miR-30b-3p
- hsa-miR-30c-1-3p
- hsa-miR-30d-3p
- hsa-miR-30e-3p
- hsa-miR-3193
- hsa-miR-324-3p
- hsa-miR-361-3p
- hsa-miR-362-5p
- hsa-miR-370-3p
- hsa-miR-379-3p
- hsa-miR-424-5p
- hsa-miR-4262
- hsa-miR-4281
- hsa-miR-4304
- hsa-miR-488-3p
- hsa-miR-493-5p
- hsa-miR-494-3p
- hsa-miR-499a-3p
- hsa-miR-500b-5p
- hsa-miR-519d-3p
- hsa-miR-526b-3p
- hsa-miR-543
- hsa-miR-579-3p
- hsa-miR-613
- hsa-miR-628-3p
- hsa-miR-661
- hsa-miR-6835-3p
- hsa-miR-802
- hsa-miR-9-5p
- hsa-miR-93-3p

microRNA set: AVL9
